Set: pheochromocytoma cell line
Species: Homo sapiens
Database: Harmonizome dataset TISSUES Text-mining Tissue Protein Expression Evidence Scores
Set type: tissue
Association: protein-tissue associations from automated text-mining of biomedical literature
Measurement: association by text-mining

Genes (746):
NGF, CASP3, TH, AKT1, JUN, NGFR, BAX, CREB1, CHGB, VGF, FOS, SYT1, BDNF, SRC, NSF, RAB3A, ZHX2, CHRNA4, RPH3A, STMN2, ADCYAP1, FGF2, SYT4, SOD2, MAPK8,
PLCG1, SYP, CALM3, CALM2, CALM1, STXBP1, FRS2, FGF1, SCG2, KNG1, HTT, CDC42, EGR1, VAMP2, GRB2, APP, NTRK1, STX1A, MAPT, SNAP23, HRAS, NTF3, PARP1, SYT7, CDK5,
NFE2L2, SLC18A3, BCL2L1, GAP43, CAT, CGB3, CGB8, RAC3, RAC1, CGB7, VAPA, CGB5, ACHE, SLC18A2, CHGA, MAPK3, CASP9, HMOX1, GPX1, REST, FEZ1, PSEN1, GSK3B, NISCH, MAPK14,
GPX4, GPX5, TP53, RAB27A, NEUROD6, GDNF, CHAT, NPY, P2RX2, PTPN11, ANXA5, MAP2, MAOB, RAB35, ATP2B3, SLC6A2, CRK, DBH, PNMT, ADCY2, SYN1, PLD2, MAOA, NCS1, TUBA1A,
HSPA4, SYTL4, PTPA, BCL2, IGKV1-17, ARF6, MAPK9, PLEK, SYT9, KIDINS220, SCAMP2, RET, PXN, RAB3C, EDDM3B, PSMC6, ATP2B2, P2RY2, RPS6KA3, MAP1B, ODC1, DDC, ACAP2, VAMP4, IGF1,
DNAH8, INS, MAP4, DNM1, RASA1, JAKMIP3, HSP90AA1, HIF1A, MYRIP, CASP8, SNCA, GCLC, FGFR1, PLD1, BCL2L11, WNT1, PLEKHM2, CAST, RAB36, ARAP3, MAFK, NTF4, ARF3, PSEN2, RGS20,
PTK2B, PPFIA4, EGFR, NPS, PTPRD, SMPD2, WASL, PTPN12, PPY, JAKMIP2, DDIT3, NTS, TBC1D2B, RAB41, SH2B1, CCND1, ATF6, PRMT1, BACE1, TRAF3, TYRO3, SNAP25, FURIN, NAPA, RAC2,
RAP2B, RAB1B, BECN1, SAR1A, CTSB, RCAN1, SP1, PTPN3, S100A1, MAP2K4, CASP2, STAT3, AIFM1, MYO5A, TFRC, BCHE, NDUFB11, RRAS2, CDH2, FN1, NEXMIF, GSTA4, MCF2, PRDM4, BTG2,
RAB3B, GSTA3, GUCY2C, NPR1, CDC42BPA, RAP1GAP, MAP3K5, PTPRF, TNF, ESR1, PI3, CAMSAP1, NEFL, ADORA2A, RND1, HAP1, VIP, MAPKAPK3, GSTA2, SPRY1, PLA2G1B, JUND, GRIN1, ATF4, GSTA1,
MAPK11, TAT, CDKN1A, PTS, UNC13A, RAB3D, DOK5, DNAJC5, RUFY2, YKT6, CARD17P, CPE, SNAPIN, FEZ2, PRNP, DDIT4, RASGRF1, TXN, ACTB, CAMK2B, ATP2B1, ERN1, TNK2, GSR, CADPS,
DNTT, DNM2, RAPGEF3, RAB33A, IL6, ZNRF2, ACTG1, FGFR2, MYPOP, TEK, ITPR3, GAS7, TMOD2, DPYSL2, MTOR, SHB, GCH1, APBB1, MAP2K2, RPL4, XBP1, EPB41L1, ENO2, MAP3K13, RIMS1,
ZFYVE27, SHC3, DES, RIMS3, CDK20, RUSC2, PAK3, MYO6, SH3RF1, NEFM, SLC30A3, MAP3K12, TF, ARHGEF7, ANXA2, FYN, GAPDH, RALA, ITPR1, STYX, THY1, VAMP1, ATXN10, CGREF1, CSN1S1,
MAX, PENK, DUSP6, MLPH, MAGED1, UBP1, SYT5, CAMK2G, DECR1, LGALS4, SYT17, ERP29, ELAVL4, SUCLG2, IFRD1, CNTF, METRNL, RND2, EGR4, NRXN1, SCAMP1, FOXM1, PSAP, MAP2K1, WBP1L,
EIF2S1, MAP3K11, ALB, CDK4, OPRM1, SYT2, RAPGEF1, EPAS1, NME3, ARHGAP17, RAB1A, PLAT, EIF2AK3, NGB, KEAP1, DENND5A, RRAS, KTN1, DRD2, SYNGR2, PFKL, STXBP5, ZNF345, RTN1, RIMS2,
DISC1, ATXN2, BTG3, NFKBIA, NRSN2, PAM, ZFP36, ATCAY, NME2, DYRK1A, BEX3, NR3C1, RTN4, SYBU, CREM, RASGRP1, ZBTB3, CREBBP, GALR2, RAB40AL, DMD, RB1, RAB13, NPPA, SLC11A2,
MAGEH1, TSNAX, FOXO6, ACO2, TM9SF1, TTLL7, NDN, RALGPS2, ARF1, MSN, KPTN, RSU1, MBP, CAPS2, RAB43, SYF2, FKBP1A, GIPC1, MAP2K6, TMOD1, SNPH, PTGS2, ZNRF1, HDAC9, SAC3D1,
ADGRL2, LRPAP1, GFAP, PRAG1, ARHGAP18, STMN3, CRLF3, IL1RAPL1, MAP3K9, SCN3A, DHCR24, FGFR3, MGAM, RAB3GAP1, INPP5J, ELANE, ALOX5, SH3RF2, MARK3, HSPA8, NF1, MAPKAPK2, NME4, RALB, STARD13,
TRPC1, SST, KCNA2, RAB6A, CALR, NFAT5, IRS1, GLG1, HSPA9, DVL1, BTG4, ARHGAP35, S100Z, CSK, ID3, NEFH, DPYS, MBTPS1, NTRK2, ALPG, NDRG4, TOB2, ALPL, ALPP, GPSM1,
CTSD, STX7, KIF2A, NRN1, LDLR, FOSL1, UNC13B, TET1, RYR1, STX6, ITGB1, PLCL1, RGS7, ROCK1, GNAQ, ADNP, CNPY2, SEPTIN5, JAK2, NGDN, KLC2, ESR2, GPR162, RPS6, RGS12,
DAG1, SLC32A1, DPYSL3, LIMK1, GLB1, EXOC7, BAG1, RND3, RGS14, ALDH2, SRF, RAPGEF4, SPR, CDK16, CRADD, GALR1, SMN2, RAB2A, UBE2K, SIRT1, VCL, INSR, NUMB, SHC1, BDKRB2,
CDNF, CDK2, ADA, HSPA5, RUNDC3A, CAMSAP3, CRH, PTPN1, YME1L1, STMN1, ERBB4, KRAS, MIR212, WNT3A, BANF1, MAP3K10, HIF3A, SYNC, TP53BP2, RIMS4, TRPC6, DTNB, HTR3B, REG3A, MIRLET7E,
DMXL2, KCNIP3, ZDHHC2, PRKCI, SYT3, ADGRL1, SGCZ, EIF4E, DUSP8, HES1, RHOQ, SDK2, MAPK1, PTPRR, RASD1, RPL19, SVOP, TPH2, RASA2, DAP, SCFD1, DOK6, PRDX5, MARCKS, PRDX6,
SEZ6, SUB1, MVP, PDLIM5, GNA15, QDPR, MAP2K7, PRPSAP1, GNA11, STON2, EXOC3, KCNN3, AMPH, ADO, CSDC2, CDK1, COX7C, ID2, CTSL, CABP1, IQGAP3, ST8SIA2, MYO7A, FRK, PLXNB2,
RPS6KB1, EDN2, SDCBP, ZFAND2A, MICALL2, OPTN, EEF2, NEU3, MGST1, NRG1, APIP, SIAH1, PLA2G3, COIL, RAB8A, STMN4, PCMT1, PCSK6, B9D1, CDK5R1, SLC8A1, SSH2, NCAM1, STXBP5L, RBMS1,
MYLIP, GRIA2, HOMER1, MAG, VSNL1, CTSS, MTO1, IL1B, SDF4, ATF3, CACYBP, NRGN, BNIP2, ATP2A3, PHYHIP, SRR, GEMIN7, ITGA2, LPAR4, BFAR, SPRY2, GNB5, EHD1, CAMK1, CBL,
CTDSP1, CDC37L1, KLF10, CTRL, COX7B, PHF21A, PAQR3, STIL, EIF4EBP1, PPARG, ID1, RABGAP1, CD177, UBE2Q1, KLHL2, RGS4, PRKN, SLC7A11, TOB1, SCG3, DYNLT1, ITCH, NUCLEOLIN, EIF5A, PPP1R15A,
KCNC1, SCN8A, USE1, STAT1, HTR3A, OLFM3, SH2B2, PPM1F, RPIA, ARHGAP33, UGCG, HPS1, TTC3, PLG, PTPN5, TFCP2, CALB1, ASCL1, DNMT3B, TSC2, ERBB3, TSPO, SCAMP3, ADRA2B, TGOLN2,
PRP4K, NCBP2, NDEL1, ELAVL2, LIMK2, CDC16, DIABLO, TLK1, PDE12, PDYN, YWHAH, PPP1R9B, RBM3, POLR3G, DGKQ, TUFT1, MMP3, STX3, GFRA1, AKR1B1, TAC1, FOSB, MATK, GORAB, TAF6,
RGS19, HSPA1A, MAFG, ATF5, EMG1, NES, NRG2, SQSTM1, ARHGAP26, RHOB, UCN2, VAMP3, DBN1, CDKN2A, STK4, PRDX1, CABP5, ACSL6, APBB2, TLE5, GABARAP, SEMA4D, SESN3, SPRY4, PDZRN3,
MDK, CDK5R2, EZR, KLC3, DNASE1L3, RAB37, EPO, MAP4K5, MGAT5B, CTSZ, PTPRG, TOP1, PTPRZ1, ABO, ANK1, CLCN4, HSPA12B, ALK, PRKD3, GNAI1, FRS3
